pka-dependent
Homo sapiens, Harmonizome dataset Phosphosite Textmining Biological Term Annotations

Set type: biological term
Association: protein-biological term associations by occurrence of biological term in abstracts of publications describing phosphosite on protein
Measurement: association by text-mining

Genes (96):
GRIN1 NOXA1 PLN RYR2 RASGRF1 CDK1 GRIA1 ATF1 GATA4 GLI3 PDE4D ATP1A1 KCNJ2 PRKACA ATP6V1A GCM1 RELA MAP3K7 NCOR1 ABCC9 CRHR1 TBXA2R RAP1GAP PHOX2A MAPK1
MAPK9 SYN1 TTN CLDN16 DOCK1 GSK3A NKX2-1 NAXE PPP1R9B PPP1R1B CFTR SLC4A4 KCNN4 LASP1 MAPK3 TRPV5 MAP4K1 SMURF1 MAPK8 NOS3 HDAC5 NF1 ITPKA TRPV1 PRKAR2A
CREB1 CAMKK1 NOLC1 SRI BAD CTNNB1 KCNJ1 RGS4 EGFR SNAPIN CLDN5 KCNJ8 TNNI3 GRK2 STAR RAP1A RPS6KA1 STK11 GP1BA SLC9A3 ADCY8 RB1 RPS6KA5 AKT1 TRPC6
RIMS1 CAMK2A RPS6KB1 SCN2A RPS6 RAF1 PIP5K1B MAPT ARPP19 GSK3B SIK1 IRS1 ITGA4 MAPK14 ITPR3 NDE1 VASP PTGIR CUL5 NDEL1 FXYD1
